Organism: Homo sapiens
Source: Probes & Drugs

Targets (27):
- ADRA1A (adrenoceptor alpha 1A): antagonist; biochemical pActivity 8.6
- ADRA1B (adrenoceptor alpha 1B): biochemical pActivity 8.55
- ADRA1D (adrenoceptor alpha 1D): biochemical pActivity 8.87
- ADRA2A (adrenoceptor alpha 2A): biochemical pActivity 8.21
- ADRA2B (adrenoceptor alpha 2B): antagonist; biochemical pActivity 8.3
- ADRA2C (adrenoceptor alpha 2C): antagonist; biochemical pActivity 8.8
- ADRB1 (adrenoceptor beta 1): biochemical pActivity 5.57
- ADRB2 (adrenoceptor beta 2): biochemical pActivity 6.03
- CYP1A2 (cytochrome P450 family 1 subfamily A member 2): biochemical pActivity 4.5
- CYP2C19 (cytochrome P450 family 2 subfamily C member 19): biochemical pActivity 4.7
- CYP2C9 (cytochrome P450 family 2 subfamily C member 9): biochemical pActivity 4.9
- CYP3A4 (cytochrome P450 family 3 subfamily A member 4): biochemical pActivity 5.4
- DRD1 (dopamine receptor D1): biochemical pActivity 6.33
- DRD2 (dopamine receptor D2): inhibitor, antagonist, partial agonist; biochemical pActivity 8.6
- DRD3 (dopamine receptor D3): partial agonist; biochemical pActivity 8.9; cellular pActivity 9.4
- DRD4 (dopamine receptor D4): partial agonist; biochemical pActivity 8.2; cellular pActivity 7.62
- DRD5 (dopamine receptor D5): biochemical pActivity 6.72
- HRH1 (histamine receptor H1): biochemical pActivity 6.89
- HTR1A (5-hydroxytryptamine receptor 1A): partial agonist; biochemical pActivity 9.65; cellular pActivity 9.1
- HTR1B (5-hydroxytryptamine receptor 1B): partial agonist; biochemical pActivity 5.9
- HTR1D (5-hydroxytryptamine receptor 1D): partial agonist; biochemical pActivity 7.1
- HTR2A (5-hydroxytryptamine receptor 2A): antagonist; biochemical pActivity 8.2
- HTR2B (5-hydroxytryptamine receptor 2B): antagonist; biochemical pActivity 7.5
- HTR2C (5-hydroxytryptamine receptor 2C): antagonist; biochemical pActivity 6.5
- LEF: biochemical pActivity 4.6
- MAPT (microtubule associated protein tau): biochemical pActivity 4.65
- TSHR (thyroid stimulating hormone receptor): biochemical pActivity 4.4

Compound: ROXINDOLE
